microRNA set: Nicotine addiction
Species: Homo sapiens
Database: miEAA, miRPathDB KEGG mature

microRNAs (3):
- hsa-miR-26a-1-3p
- hsa-miR-6731-3p
- hsa-miR-26a-2-3p
